# RP11-363E7.4

Organism: Homo sapiens
Source: miEAA, NPInter precursor

microRNAs (2):
hsa-mir-181c, hsa-mir-181d
